# Lung_Dauer05_50genes_OverExpressed

Organism: Homo sapiens
Source: GeneSigDB
Tissue: Lung
Study organism: Human
Platform: affy_U133A
Source paper: PMID 15735721, Table11

Table 1. Highest overexpressed genes (50) The top 50 genes ranked by fold change identified by SAM as being upregulated by Stat3C

Genes (49):
NPC1, CCL2, SPIDR, SOCS3, ZFP36, AKAP12, FGG, TMEM184B, FGA, TEAD4, ABCA1, EFNB2, HEG1, AGT, FLNB, SAMD4A, JUN, PLIN3, SLC2A3, CEBPD, SOD2, DUSP5, STAT2, LDLR, FOSL1,
C3, FGB, CTSB, IGFBP1, BCL3, SFN, ICAM1, LBP, SERPINB3, PFKFB3, STAT3, GFPT2, SLC2A14, PLPP3, FEM1C, PALM2AKAP2, SLC4A7, ATF3, BCL6, UGCG, THBS1, EFNA1, ADM, TRIB1
